GO term: positive regulation of extrinsic apoptotic signaling pathway
Species: Gallus gallus
Database: Gene Ontology annotations
Description: Any process that activates or increases the frequency, rate or extent of extrinsic apoptotic signaling pathway.
Identifier: GO:2001238
Synonyms: positive regulation of extrinsic apoptotic signalling pathway
Parent terms: is a positive regulation of apoptotic signaling pathway; is a regulation of extrinsic apoptotic signaling pathway
Regulates: positively regulates extrinsic apoptotic signaling pathway
Child terms with annotated genes: positive regulation of extrinsic apoptotic signaling pathway via death domain receptors (2); positive regulation of extrinsic apoptotic signaling pathway in absence of ligand (2)
Aspect: biological process
Evidence codes: IBA biological aspect of ancestor; IEA electronic annotation

Genes annotated directly (2):
- BID (BH3 interacting domain death agonist): involved in, IEA; IBA
- TNFSF10 (tumor necrosis factor superfamily member 10): involved in, IBA; IEA

Genes annotated directly: involved in, IBA (5):
BCL10, BCL2L14, CD40LG, FASLG, TNFSF11

Genes annotated directly: involved in, IEA (9):
AGTR2 FADD CYLD TLR4 AGT TRAF2 PAK2 CAV1 WWOX

Further genes annotated to more specific terms (4):
THBS1, HTRA2, SFRP1, INHBA
